UNC5B-AS1
Homo sapiens, Enrichr library lncHUB lncRNA Co-Expression

Set type: genes whose expression correlates most with the named gene across public RNA-seq samples
Resource: https://amp.pharm.mssm.edu/lnchub/

Genes (100):
- AGBL5 (AGBL carboxypeptidase 5)
- ATP5MK (ATP synthase membrane subunit k)
- ATP6V1B1 (ATPase H+ transporting V1 subunit B1)
- BANF1 (barrier to autointegration nuclear assembly factor 1)
- BBLN (bublin coiled coil protein)
- BCAM (basal cell adhesion molecule (Lutheran blood group))
- BCL7C (BAF chromatin remodeling complex subunit BCL7C)
- C19orf33 (chromosome 19 open reading frame 33)
- C20orf204 (chromosome 20 open reading frame 204)
- CATSPERH (catsper channel auxiliary subunit eta)
- CCDC73 (coiled-coil domain containing 73)
- CDKN2A (cyclin dependent kinase inhibitor 2A)
- CEBPB (CCAAT enhancer binding protein beta)
- CHCHD10 (coiled-coil-helix-coiled-coil-helix domain containing 10)
- CHRAC1 (chromatin accessibility complex subunit 1)
- CMTM7 (CKLF like MARVEL transmembrane domain containing 7)
- COX5B (cytochrome c oxidase subunit 5B)
- CTU1 (cytosolic thiouridylase subunit 1)
- CTXN1 (cortexin 1)
- DDA1 (DET1 and DDB1 associated 1)
- DOK5 (docking protein 5)
- DOK7 (docking protein 7)
- EMX2 (empty spiracles homeobox 2)
- EPS8L1 (EPS8 signaling adaptor L1)
- F8A2 (coagulation factor VIII associated 2)
- FCHO1 (FCH and mu domain containing endocytic adaptor 1)
- FGF18 (fibroblast growth factor 18)
- FOLR1 (folate receptor alpha)
- GARIN5A (golgi associated RAB2 interactor 5A)
- GPR39 (G protein-coupled receptor 39)
- HIGD2A (HIG1 hypoxia inducible domain family member 2A)
- HOXD3 (homeobox D3)
- HOXD4 (homeobox D4)
- IER5L (immediate early response 5 like)
- KCNK15 (potassium two pore domain channel subfamily K member 15)
- KLHL14 (kelch like family member 14)
- KLK10 (kallikrein related peptidase 10)
- KLK6 (kallikrein related peptidase 6)
- KLK7 (kallikrein related peptidase 7)
- KLK8 (kallikrein related peptidase 8)
- LEMD1 (LEM domain containing 1)
- LSM3 (LSM3 homolog, U6 small nuclear RNA and mRNA degradation associated)
- LTC4S (leukotriene C4 synthase)
- LYPD1 (LY6/PLAUR domain containing 1)
- LYPD6B (LY6/PLAUR domain containing 6B)
- MED30 (mediator complex subunit 30)
- MEIS1 (Meis homeobox 1)
- MIX23 (mitochondrial matrix import factor 23)
- MRPL4 (mitochondrial ribosomal protein L4)
- MUC16 (mucin 16, cell surface associated)
- MYL6B (myosin light chain 6B)
- NBDY (negative regulator of P-body association)
- NCBP2AS2 (NCBP2 antisense 2 (head to head))
- NDUFA7 (NADH:ubiquinone oxidoreductase subunit A7)
- NDUFB4 (NADH:ubiquinone oxidoreductase subunit B4)
- NDUFS8 (NADH:ubiquinone oxidoreductase core subunit S8)
- NOP16 (NOP16 nucleolar protein)
- NPR1 (natriuretic peptide receptor 1)
- NR2F6 (nuclear receptor subfamily 2 group F member 6)
- NUAK2 (NUAK family kinase 2)
- OST4 (oligosaccharyltransferase complex subunit 4, non-catalytic)
- OTUB1 (OTU deubiquitinase, ubiquitin aldehyde binding 1)
- PGLS (6-phosphogluconolactonase)
- PINLYP (phospholipase A2 inhibitor and LY6/PLAUR domain containing)
- PNOC (prepronociceptin)
- POLR2J (RNA polymerase II subunit J)
- PPP1R14B (protein phosphatase 1 regulatory inhibitor subunit 14B)
- PRKCI (protein kinase C iota)
- PRR7 (proline rich 7, synaptic)
- PRRX2 (paired related homeobox 2)
- RBM38 (RNA binding motif protein 38)
- RCE1 (Ras converting CAAX endopeptidase 1)
- RPL18A (ribosomal protein L18a)
- RPL28 (ribosomal protein L28)
- RPP38 (ribonuclease P/MRP subunit p38)
- RPS10 (ribosomal protein S10)
- RPS17 (ribosomal protein S17)
- RPS27A (ribosomal protein S27a)
- RPS28 (ribosomal protein S28)
- SAMD1 (sterile alpha motif domain containing 1)
- SAMD10 (sterile alpha motif domain containing 10)
- TATDN1 (TatD DNase domain containing 1)
- TIMMDC1 (translocase of inner mitochondrial membrane domain containing 1)
- TMEM160 (transmembrane protein 160)
- TMEM179B (transmembrane protein 179B)
- TMEM223 (transmembrane protein 223)
- TMEM238 (transmembrane protein 238)
- TRIR (telomerase RNA component interacting RNase)
- VDAC2 (voltage dependent anion channel 2)
- WNT10A (Wnt family member 10A)
- WT1 (WT1 transcription factor)
- ZFP92 (ZFP92 zinc finger protein)
- ZFPL1 (zinc finger protein like 1)
- ZNF414 (zinc finger protein 414)
- ZNF467 (zinc finger protein 467)
- ZNF503 (zinc finger protein 503)
- ZNF579 (zinc finger protein 579)
- ZNF580 (zinc finger protein 580)
- ZNF628 (zinc finger protein 628)
- ZNRD2 (zinc ribbon domain containing 2)
